extracellular matrix constituent conferring elasticity
Sus scrofa, Gene Ontology annotations

A component of the extracellular matrix that enables the matrix to recoil after transient stretching.

Identifier: GO:0030023
Parent terms: is a extracellular matrix structural constituent; is a structural molecule activity conferring elasticity
Aspect: molecular function
Evidence codes: IEA electronic annotation; RCA reviewed computational analysis

Genes annotated directly (4):
- EMILIN1 (elastin microfibril interfacer 1): enables, IEA
- FBLN2 (fibulin 2): enables, RCA (occurs in heart left ventricle) PMID:22261194
- ELN (elastin): enables, IEA
- EMILIN3 (elastin microfibril interfacer 3): enables, RCA (occurs in heart left ventricle) PMID:22261194
